Influenza NP messenger RNA (Influ NP mRNA)
Therapeutic Target Database, literature-reported target

Gene: Influ NP mRNA
Synonyms: Influenza nucleoprotein (mRNA); Influenza nucleocapsid protein (mRNA)
Class: mRNA target
Function: The encapsidated genomic RNA is termed the ribonucleoprotein (RNP) and serves as template for transcription and replication. The RNP needs to be localized in the host nucleus to start an infectious cycle, but is too large to diffuse through the nuclear pore complex. NP comprises at least 2 nuclear localization signals that are responsible for the active RNP import into the nucleus through cellular importin alpha/beta pathway. Later in the infection, nclear export of RNPs are mediated through viral proteins NEP interacting with M1 which binds nucleoproteins. It is possible that nucleoprotein binds directly host exportin-1/XPO1 and plays an active role in RNPs nuclear export. M1 interaction with RNP seems to hide nucleoprotein's nuclear localization signals. Soon after a virion infects a new cell, M1 dissociates from the RNP under acidification of the virion driven by M2 protein. Dissociation of M1 from RNP unmasks nucleoprotein's nuclear localization signals, targeting the RNP to the nucleus. Encapsidates the negative strand viral RNA, protecting it from nucleases.

Drugs by highest clinical status
Investigative: ISIS 3307
